Organism: Homo sapiens
Source: DSigDB
Evidence: ChEMBL activity

Targets (1):
- CYP3A4 (cytochrome P450 family 3 subfamily A member 4): AC50 10000.0 nM; Potency 10000.0 nM

Compound: Reboxetine
